# intracellular protein transport

Organism: Homo sapiens
Source: Harmonizome dataset GO Biological Process Annotations 2025
Set type: biological process
Association: gene-biological process associations from curated gene annotations
Measurement: association by literature curation

The directed movement of proteins in a cell, including the movement of proteins between specific compartments or structures within a cell, such as organelles of a eukaryotic cell. (Gene Ontology, GO_0006886)

Genes (327):
TIMM22, VPS37A, SCG5, VPS13D, PICK1, NAPG, TOMM6, VPS33A, AKR1B10, TIMM50, CTTN, EIF2D, NAPB, RAB20, WDR11, RAB6D, HEATR3, SCFD1, TRMT10B, IFT27, TMED4, KIF13A, ARF6, STK24, TIMM21,
TMED9, NUP85, CFAP73, CLIP3, TIMM17B, VPS36, TOMM7, TIMM17A, STX16, TIMM8B, CCHCR1, SNX27, SIL1, RAB29, E2F3, WLS, RAB43, RANBP17, LMAN1, DNAJC19, XPO4, AKIRIN2, RAB6B, ARF5, ARL4D,
TNPO3, CLTC, STX12, STX11, NSF, VPS26A, NPM1, GGA1, AP3B1, STAM2, KPNA5, NUTF2, NDUFA13, RANGRF, STX8, XPO1, RAB32, VPS37D, TOMM5, FAM53B, STX17, SCFD2, SURF4, NUP153, ARF1,
HSPA4, VPS29, SNX8, YWHAH, POM121, IPO8, TLK1, DNAJC15, APPL2, TSC2, VPS35, POM121C, MMP12, TMED3, SNX13, SLU7, PDCD6, NPAP1, UBAP1, SNF8, COPZ2, RAB17, STK4, RAB1A, STAM,
TIMM10, SYNRG, HSP90AA1, RAB5C, NUP155, IPO7, TMED6, TIMM44, CHORDC1, CD74, TMED1, RAB19, ARL5C, CALR, IPO5, HIKESHI, TOMM40, PTPN23, STXBP1, ARCN1, RANBP3, RAB28, STEEP1, ASPSCR1, POM121L2,
TERT, RTN2, RAN, SEC23IP, KPNA7, ERP29, TOMM22, KPNA6, ARL5B, TMED10, SMURF1, COPA, NUP214, STX19, GRPEL2, TMED7, VPS45, PEX5, VPS26B, ADAR, PPP1R10, EIF4ENIF1, HDAC6, ARL4C, AP2A1,
TIMM8A, VPS37B, MAP1LC3C, ARF3, TPR, RANBP6, RAB1B, STX6, RABL2A, COG7, RABL3, CSE1L, DNAJC27, PHB2, TIMM13, PEX3, UNC93B1, VIPAS39, MTCH2, FAM91A1, GGA2, RAB31, C17orf75, ARFRP1, EGR2,
NUP42, SNX17, RABL2B, SNX9, CTSA, EHD1, SEC16A, HGS, SNX6, STRADB, RAB38, VPS13A, ARL4A, APPL1, TIMM29, RAB24, STX1A, NUP188, TBC1D13, VPS37C, TMED5, STX1B, RPGR, SAMM50, PEX19,
NAPSA, VPS25, RIC1, PKD1, COPB2, MTX2, KPNA3, ARL6, TNPO1, TMED2, FAM53C, RAB5A, RAB21, SNX15, PAM16, ARF4, TRIM23, TSG101, TGFB1, PTTG1IP, RAB14, VPS8, CAMSAP3, NUP88, TOMM70,
IPO13, XPO7, GGA3, RAB35, KPNB1, RAB7A, VPS28, TRARG1, ARFIP1, IFT22, STXBP2, ABCA12, STX10, RAB18, TSNARE1, IPO4, GPIHBP1, TOMM20, AP4M1, MTCH1, SNX31, TNPO2, VPS41, STAT3, MVB12A,
RAB3GAP2, KPNA4, TIMM23, MYO6, RAB41, STX5, GRPEL1, KPNA1, ACD, SNX1, COPZ1, ARL14, MTX1, NUP93, NGFR, SYK, VPS33B, RAB5B, RPAIN, RANBP3L, XPO6, USO1, SEC13, SPRN, RAB22A,
XPO5, HSPA9, ROMO1, NUP62, AGK, TIMM9, STX4, PIK3R4, IPO9, KPNA2, DESI2, STX7, ARHGEF2, MAP4K5, NUP50, IPO11, AP3D1, NUP98, C2CD5, STX3, ARL11, ARL17B, LOC107984156, SYNDIG1, PRICKLE1,
VPS13C, VPS26C, BAG3, SIRT6, TECPR2, ATP6AP1, BCL3, ARL5A, STXBP3, RAB6C, FAM53A, ANKLE1, NUP133, ARFGAP3, NUP107, MVB12B, PEX16, RAB6A, STRADA, ARFIP2, HERC2, AKT1, LAPTM5, STX2, RAB8B,
RAB23, TIMM10B

Link: http://amigo.geneontology.org/amigo/term/GO:0006886
